cartilage primordium of future spinous process
Mus musculus, Alliance of Genome Resources curated wild-type expression

Identifier: EMAPA:35976
Parent terms: is a cartilage; part of vertebra
Aspect: anatomical structure

Genes expressed here (1):
- Rpl29 (ribosomal protein L29): (TS26, RNA in situ) PMID:10964519
